Organism: Homo sapiens
Source: DisGeNET, all sources
Class: Disease or Syndrome

Score 0.3 or more (3):
CASR GNA11 PTH

Score 0.1 to 0.3 (2):
- AMELX (amelogenin X-linked)
- BGLAP (bone gamma-carboxyglutamate protein)

Score below 0.1, mostly text-mined (24):
ADH1A, ADH1B, ADH1C, ADRA1A, ADRA2B, ARR3, BRS3, AP2S1, CLCNKB, CXADR, EDNRA, GPR42, PRKAR1A, SLC12A3, SPG7, SSTR4, BSND, LPAR2, NR1I3, TRIM13, CXCR6, ACKR3, NPS, CXADRP1

Disease: Autosomal dominant hypocalcemia
UMLS: C4048195
